GO term: mitotic division septum assembly
Species: Candidozyma auris
Database: Gene Ontology annotations
Description: The assembly and arrangement of a septum that spans the plasma membrane interface between progeny cells following mitotic cytokinesis. The progeny cells that form a division septum are not able to exchange intracellular material.
Identifier: GO:0140278
Parent terms: is a division septum assembly; is a mitotic cytokinetic process
Child terms with annotated genes: secondary cell septum biogenesis (1)
Aspect: biological process
Evidence codes: IEA electronic annotation

Genes annotated directly (2):
- B9J08_004339: acts upstream of or within, IEA
- B9J08_002432: acts upstream of or within, IEA

Further genes annotated to more specific terms (1):
FKS1
